GO term: cytosolic ribosome assembly
Species: Candida tropicalis MYA-3404
Database: Gene Ontology annotations
Description: The aggregation, arrangement and bonding together of the large and small ribosomal subunits into a functional cytosolic ribosome. Distinct stages of this process take place first in the nucleolus, then in the nucleus and finally in the cytosol.
Identifier: GO:0042256
Synonyms: mature ribosome assembly
Parent terms: is a ribosome assembly
Aspect: biological process
Evidence codes: IEA electronic annotation

Genes annotated directly (1):
- CTRG_03113 (translation initiation factor 6): acts upstream of or within, IEA
